Organism: Homo sapiens
Source: ChEA3, GTEx co-expression library
Content: the 300 genes whose expression follows the factor's most closely across GTEx samples

Co-expressed genes (300):
FOXD4, LINC02054, FGF17, SLC25A41, TMEM178A, ADAM20P1, SRRM3, TMEM145, CCNP, GFY, NRXN2, MYT1, BRICD5, SPTBN4, MAST1, PLK5, TMEM81, KCNK9, UNCX, LINC02693, KCNC1, TFAP2E, PRKCZ-AS1, PSPN, PPFIA4,
ZNF547, TRIM11, EN2, KCTD2, SRRM4, GABRD, PAX6, RIT2, XKR7, STRC, CAMK4, CACNA1A, BARHL2, GPR137C, LINC00304, KPTN, ZIC2, ZIC5, SLC35F4, IGLON5, ABCG4, GRIN2C, SLC8A2, ELAVL3, ZBTB18,
ZIC3, KCND2, GRM1, VPS53, DGCR5, CRTAM, LETM2, ERAS, KLC2, VSX1, TRIM46, TRIM67, TMEM266, CCDC175, ALS2, RNF112, GRM4, SMG1P7, ZNF30, CLVS2, ZFYVE28, CNPY1, PAK5, KCNA1, UBAP1L,
ACAP3, CAMKK2, ZNF653, PTH2, MMP24, HPCAL1, PRR35, KCTD6, PCLO, TIAM1, AKAIN1, MEGF11, PURG, KIAA0513, SLC12A5, SAMD14, RHBDL1, FBXO44, BARHL1, ZIC4, PRRT2, LZTS3, GRIK2, RBFOX3, CA10,
PCDHA8, ASIC3, MICAL2, POLB, FSTL5, NEUROD2, PPEF2, ETV1, RAB26, SH3GL2, TMEM132E, WFIKKN1, IGDCC3, MTCL1, TLX3, CELSR3, TUBB4A, CHN2, ADAM22, LRRC74BNL, GPR162, CALN1, CDH22, CARMIL3, ENO2,
ZGLP1, MAPK8IP3, SCN2A, GALNT9, AMER3, PISD, CACNA1B, TRIM9, DISP2, TRIM17, POLR3F, GPR158, NEUROD1, MDGA1, CACNG2, SPOCK2, KCNT1, PHTF1, PCDHGC4, ANKRD13B, SLC6A7, CAMK2B, PPP2R5B, NPTX1, KRTAP5-AS1,
FOXD4L3, RPAP2, AP3B2, SHISA8, TMC2, MTCL2, CBLN1, NRXN3, PPIP5K1, RAB3IP, MADD, SRGAP3, CDH18, RGS11, HTR5A, YPEL4, GRIA4, STXBP1, MYT1L-AS1, PRKCZ, SYT4, TMEM151B, WSCD2, SYNGR1, FAM241B,
CRTC1, NDRG3, OTX2, DIRAS2, STX1B, SHF, GABRA6, RIPPLY2, UNC80, ADAM11, ADD2, ATP6V1G2, BSN, KCTD8, MCF2L, KCNAB3, RAB37, RPP38-DT, SEZ6, PKD1, GRIPAP1, RIMS1, CDH10, MIR9-3HG, NMNAT2,
TNFRSF25, SLC35F3, GPR83, PVALEF, INTS4P1, PHEX-AS1, STXBP5L, ACTL6B, OR1F1, ZIC1, B4GALNT1, FGF3, PDZD7, VARS2, IGSF21, SYT2, BEND6, FAM135B, CBLN3, CERS5, HTR5A-AS1, RBM4B, CACNB4, TMEM229B, GRID2,
FAM131C, OIP5-AS1, SNAP25, CKMT1B, ZNF702P, PCDHA9, ATP2B2, CNKSR2, MIR124-1HG, ZKSCAN5, GOLGA7B, C20orf204, C19orf81, MAP3K9, PSD3, SYNE1, NREP, RAC3, CADM3, PLD6, TLCD3B, NPFFR1, FAM153CP, AJM1, NDUFA6-DT,
CRYGS, HINFP, LINC02110, ZNF286B, VAX2, PHYHIP, PAXIP1, NDRG4, PTPRR, MAPKBP1, IQSEC3, CCDC177, LINC02060, GACAT2, SBK1, PPM1H, SNAP91, TLE2, DEF8, ATP2B3, ZNF671, CLSTN3, SCRT2, ADGRL1, ZNF382,
SLX4, DAB2IP, OPCML, NPIPA2, ZP2, TMEM240, MIF, OR1F2P, MORN1, LY6G5C, MAGEE2, PIP5K1C, SCN8A, CROCCP3, NPIPA1, KCNQ2, OPRM1, TRPM3, ZNF821, PARD6A, PCDHA5, SPTAN1, CPNE9, BEGAIN, PAFAH1B3

Transcription factor: FOXD4L1 (forkhead box D4 like 1)
